Organism: Homo sapiens
Source: miEAA, miRPathDB KEGG mature

microRNAs (26):
- hsa-miR-125a-5p
- hsa-miR-125b-5p
- hsa-miR-126-3p
- hsa-miR-135a-5p
- hsa-miR-143-3p
- hsa-miR-146a-5p
- hsa-miR-146b-5p
- hsa-miR-155-5p
- hsa-miR-184
- hsa-miR-185-5p
- hsa-miR-196b-5p
- hsa-miR-203a-3p
- hsa-miR-204-5p
- hsa-miR-21-5p
- hsa-miR-221-3p
- hsa-miR-2861
- hsa-miR-29b-3p
- hsa-miR-3134
- hsa-miR-34a-5p
- hsa-miR-422a
- hsa-miR-451a
- hsa-miR-574-3p
- hsa-miR-601
- hsa-miR-668-3p
- hsa-miR-7-5p
- hsa-miR-9-3p

microRNA set: Tuberculosis
